# ZBTB11 (zinc finger and BTB domain containing 11)

Organism: Homo sapiens
Source: ChEA3 tissue library, liver
Content: genes co-expressed with the factor in samples of this tissue

Co-expressed genes (300):
RELCH, LTN1, SMCHD1, LEMD3, RAPGEF6, WAPL, NPAT, XPO4, AP4E1, USP25, ATM, USP45, UBR1, ERBIN, PIKFYVE, MFN1, RICTOR, EXOC5, UBA6, TAF2, TASOR, PTAR1, CHD1, MYNN, SOCS4,
TPP2, ACAP2, DMXL1, XRN1, ATAD2B, NAA25, RSBN1, PIK3CA, RANBP2, DIS3, PDS5B, WASHC4, USP47, NUP58, SMC5, SETX, SENP6, HIPK1, SMARCA5, DDX6, MED23, CEP192, STAG1, RB1, APC,
PCF11, CEP97, UBR2, RNGTT, PICALM, NAA15, BACH1, STRN, VCPIP1, USP34, ZZZ3, FANCM, CLASP2, U2SURP, SCAF8, SCAF11, CTDSPL2, RNF169, LIN54, VPS13C, RASA1, ZNF148, KATNAL1, PDS5A, SCYL2,
ATP11B, TRIP12, FNIP1, PTBP3, USP37, PBRM1, ZNF800, PPP6R3, SPAST, DHX15, KDM5A, RLF, REST, ARFGEF1, BTAF1, YTHDC2, TNKS2, DNAJC13, DPP8, MIB1, FUBP1, FCHO2, DYRK1A, SP3, RIF1,
SLK, ABCE1, NR2C2, USP9X, QKI, MYCBP2, MYSM1, GTF2A1, DDX3X, THAP12, VPS13A, AHCTF1, ATR, RBM26, KPNA4, HAUS6, PPP1R12A, TBC1D23, DHX36, EPG5, MGA, ASCC3, TOPBP1, VPS50, EPS15,
CAND1, RMP64, OTUD4, TTC21B, CCNT1, ZNF227, PRR14L, PKN2, TEX10, UTP15, CEP350, ZNF451, IREB2, USP33, ZNF654, AKAP11, SMARCAD1, TOP2B, MRE11, HACE1, MFAP3, FAM13B, CPSF2, RALGAPB, PJA2,
TENT2, G2E3, SLMAP, OSBPL8, EXOC2, FRYL, INTS2, NUP153, AQR, USP24, BIRC6, UBXN7, ZMYM1, ANKRD13C, NAA16, ZNF639, CCDC186, NAA50, SETD2, SYNJ1, ZFC3H1, WDR11, MIS18BP1, PRMT9, RLIM,
PCNX4, EMSY, RBM27, DNAJB14, TASOR2, UBR3, HECTD1, HEATR5B, MORC3, RPS6KB1, AGFG1, FOXN2, GTF3C3, CNOT1, SLC71A1, TRPM7, PTPN11, CAB39, CEP295, PAPOLG, CCP110, UBE4A, SNX13, TRAPPC8, MATR3,
LCOR, MKLN1, SUPT20H, SF3B1, RC3H2, TRIM33, PRP4K, ATP13A3, HP1BP3, LNPEP, RNF6, UBR5, ZNF45, SUZ12, UTP20, OPA1, ZDHHC17, CHUK, ARFGEF2, ZNF24, SP4, ICE2, PANK3, TRAPPC11, PPWD1,
TOGARAM1, PHF3, CAPN7, ZNF207, RC3H1, GPATCH2L, DICER1, OGA, TSLIG2, BTBD1, IFT80, FBXO38, DDHD1, MTMR9, ZNF510, DDX52, PPIP5K2, RAB3GAP2, G3BP1, RB1CC1, NF1, BCLAF1, SLF2, DCP2, PSME4,
POT1, C2CD5, CEP120, MSL2, QSER1, ALKBH8, TYW5, ZDHHC21, SLC30A6, ATP7A, ATG2B, SLC25A40, RBM15, PIK3C2A, COG5, CUL3, NUP50, CDC27, USP32, SRSF10, BRCA2, G3BP2, NCBP1, PHF6, MAK16,
HEATR1, ZNF225, CPSF6, RALGAPA1, HERC4, CENPC, BRWD3, KIAA0586, FBXO30, OTUD6B, USP48, MON2, ZNF644, ZNF407, SENP7, FBXO11, XPO1, PSMD10P1, LBR, ZNF236, MED13, AREL1, MIER1, RANBP6, ARHGAP19
